# DDB1 and CUL4 associated factors (DCAF)

Organism: Homo sapiens
Source: HGNC gene groups

References: PMID:17588513.

Members (16):
- DCAF5 (DDB1 and CUL4 associated factor 5)
- DCAF12 (DDB1 and CUL4 associated factor 12)
- DCAF13 (DDB1 and CUL4 associated factor 13)
- DCAF16 (DDB1 and CUL4 associated factor 16)
- WDTC1 (WD and tetratricopeptide repeats 1)
- DCAF6 (DDB1 and CUL4 associated factor 6)
- DCAF4 (DDB1 and CUL4 associated factor 4)
- DCAF8 (DDB1 and CUL4 associated factor 8)
- DCAF11 (DDB1 and CUL4 associated factor 11)
- DCAF10 (DDB1 and CUL4 associated factor 10)
- DCAF1 (DDB1 and CUL4 associated factor 1)
- DCAF7 (DDB1 and CUL4 associated factor 7)
- DCAF15 (DDB1 and CUL4 associated factor 15)
- DCAF17 (DDB1 and CUL4 associated factor 17)
- DTL (denticleless E3 ubiquitin protein ligase adapter)
- AMBRA1 (autophagy and beclin 1 regulator 1)

Further genes annotated to more specific terms (3):
- BRWD1 (bromodomain and WD repeat domain containing 1)
- BRWD3 (bromodomain and WD repeat domain containing 3)
- PHIP (PHIP subunit of CUL4-Ring ligase complex)

Identifier: HGNC group 498
Child terms with annotated genes: Bromodomain and WD repeat domain containing (3)
